# increased protein localization to kinetochore during vegetative growth

Organism: Schizosaccharomyces pombe
Source: PomBase single-locus phenotype annotations

A cell phenotype observed in the vegetative growth phase of the life cycle in which the localization of a protein to the kinetochore of a chromosome is increased.

Genes whose perturbation gives this phenotype (7):
- atb2 (tubulin alpha 2): atb2-983 (amino_acid_mutation, Not assayed or wild type, microscopy) PMID:16394105
- dam1 (DASH complex subunit Dam1): dam1delta (deletion, microscopy) PMID:16079915
- dis3 (3'-5' exoribonuclease subunit Dis3): dis3-54 (amino_acid_mutation, Not assayed or wild type, microscopy) PMID:17380189
- mal3 (microtubule-binding protein Mal3): mal3delta (deletion, microscopy) PMID:16179942
- nda3 (beta-1 tubulin): nda3-1828 (unknown, Not assayed or wild type, microscopy) PMID:16394105
- rtt109 (histone lysine acetyltransferase Rtt109): rtt109delta (deletion, Other) PMID:23084836
- spc7 (outer kinetochore KNL network protein, KNL-1 family member, blinkin, Spc7): spc7-9TE (amino_acid_mutation, Not assayed or wild type, microscopy) PMID:22521786

Further genes annotated to more specific terms (3):
- mis4 (adherin Mis4)
- ctf1 (cleavage and polyadenylation specificity factor complex subunit Ctf1)
- mph1 (dual-specificity protein kinase Mph1)

Identifier: FYPO:0003003
Synonyms: increased protein localisation to kinetochore during vegetative growth
Parent terms: is a increased protein localization to centromere during vegetative growth; is a abnormal protein localization to kinetochore during vegetative growth
Child terms with annotated genes: increased protein localization to kinetochore during mitotic M phase (3)
